Gene set: GOBP_PURINE_NUCLEOBASE_METABOLIC_PROCESS
Species: Homo sapiens
Database: MSigDB 2026.2.Hs, GO biological process
Description: purine nucleobase metabolic process
Exact source: GO:0006144

Members (16):
- TTR (transthyretin)
- ADK (adenosine kinase)
- ADA (adenosine deaminase)
- DPYD (dihydropyrimidine dehydrogenase)
- PPAT (phosphoribosyl pyrophosphate amidotransferase)
- SHMT1 (serine hydroxymethyltransferase 1)
- PRPS1 (phosphoribosyl pyrophosphate synthetase 1)
- QNG1 (Q-nucleotide N-glycosylase 1)
- XDH (xanthine dehydrogenase)
- GDA (guanine deaminase)
- PAICS (phosphoribosylaminoimidazole carboxylase and phosphoribosylaminoimidazolesuccinocarboxamide synthase)
- HPRT1 (hypoxanthine phosphoribosyltransferase 1)
- GMPS (guanosine monophosphate synthase)
- APRT (adenine phosphoribosyltransferase)
- GART (phosphoribosylglycinamide formyltransferase, phosphoribosylglycinamide synthetase, phosphoribosylaminoimidazole synthetase)
- ACP3 (acid phosphatase 3)
